Organism: Homo sapiens
Source: Enrichr library Rare Diseases AutoRIF ARCHS4 Predictions
Set type: genes associated with a disease
Resource: https://amp.pharm.mssm.edu/geneshot/

Genes (200):
ABCA2, ABR, ACAP3, ACIN1, ADD1, AGPAT3, AKT1, ANAPC2, ANKRD52, AP3D1, APH1A, ARAP1, ARF3, ARFGAP1, ARHGAP35, ARHGEF10L, ARHGEF11, ARHGEF2, ARL8A, ATN1, ATRN, ATXN2L, ATXN7L3, BAG6, BCL2L2,
BLTP2, BTBD2, CABIN1, CAMTA2, CAPNS1, CD81, CDC42BPB, CENPB, CEP170B, CHD3, CHMP4B, CIC, CLCN7, CLIP2, CLPTM1, CLSTN3, CSNK1G2, CTDSP1, CTIF, DAB2IP, DENND4B, DENND5A, DGCR2, DGKZ, DNAJB2,
DNAJC5, DNM2, DVL3, EHBP1L1, ERF, FAM168A, FAM168B, FBRS, FBXL19, FLII, FURIN, GAA, GAK, GIT1, GLUD1, GNAI2, GNB1, GNB2, GRINA, H6PD, HTT, IGF2R, INF2, INPPL1, INTS1,
IQSEC1, ISY1-RAB43, ITPK1, KDM5C, KHNYN, KIF1C, KLF13, LAMP1, LENG8, LRP1, LRP10, MAN2C1, MAP7D1, MAPK8IP3, MAPKAPK2, MEGF8, MGAT1, MGAT4B, MGRN1, MINK1, MLLT1, MLLT6, MOGS, MPRIP, MTSS2,
MXD4, MYH9, MYO9B, NACC2, NCOR2, NDST1, NEURL4, NFE2L1, NOP9, NUCB1, NUMA1, OGFR, PACS1, PBX2, PCNX3, PHC2, PHRF1, PI4KA, PIP5K1C, PKD1P1, PLCG1, PLEKHM2, PLXNB2, PLXND1, PNPLA6,
PPARD, PPP1R12C, PPP1R9B, PPP3R1, PPP6R2, PRKACA, PRR12, PRRC2A, PRRC2B, PTPA, PTPN23, RAB35, RAB5B, RAB5C, RALGDS, RAPGEF1, REXO1, RP11-958N24.1, RUSF1, RXRA, SBF1, SBNO2, SCAF1, SDF4, SEC16A,
SELENON, SEPTIN9, SGSM2, SH3BP5L, SH3GLB2, SIN3B, SIRPA, SKI, SLC12A4, SLC38A10, SMG5, SNRNP70, SPTAN1, SRCAP, SREBF2, SRRM2, STRN4, SUN2, SUPT6H, TAOK2, TBC1D2B, TBC1D9B, TFE3, TGOLN2, TLE5,
TLN1, TMEM127, TMEM259, TMEM63B, TNK2, TNRC18, TOM1L2, TPCN1, TTYH3, ULK1, UPF1, USF2, USP19, WBP2, WDR81, WDTC1, ZC3H7B, ZDHHC5, ZER1, ZMIZ2, ZNF316, ZNF592, ZNF710, ZNF865, ZSWIM8

Set: Cohen Hayden syndrome
